Structure: frontal ganglion primordium
Species: Drosophila melanogaster
Database: Alliance of Genome Resources curated wild-type expression
Description: A(n) primordium that develops into some embryonic frontal ganglion. It develops from some stomatogastric nervous system primordium.
Identifier: FBbt:00018003
Parent terms: is a developing embryonic structure; is a primordium; is a anterior ectoderm derivative; part of stomodeum; part of late stomodeal invagination

Genes expressed here (1):
- dysf (dysfusion): (embryonic stage 14, immunohistochemistry) PMID:12897136; (embryonic stage 13, RNA in situ) PMID:12897136
